Organism: Xenopus laevis
Source: Alliance of Genome Resources disease annotations
Evidence codes: IEA electronic annotation

Associated genes (2):
- wfs1.L (Wolfram syndrome 1 (wolframin) L homeolog): implicated via orthology, IEA based on WFS1 (Hsa)
- wfs1.S (Wolfram syndrome 1 (wolframin) S homeolog): implicated via orthology, IEA based on WFS1 (Hsa)

Disease: cataract 41
A cataract that has material basis in heterozygous mutation in the WFS1 gene on chromosome 4p16.
Identifier: DOID:0110241
Synonyms: Cataract 41, Congenital Nuclear Type; Cataract, Nuclear Total; CTRCT41
Parent terms: is a autosomal dominant disease; is a cataract
